microRNA: cfa-miR-631
Species: Canis lupus familiaris
Database: miRDB v6.0
Method: targets predicted by MirTarget, scored from 50 to 100; a score above 80 is most likely real

Predicted targets, score 80 to 90 (18):
- INPP5D (inositol polyphosphate-5-phosphatase D)
- MIX23 (mitochondrial matrix import factor 23)
- SPMAP2L (sperm microtubule associated protein 2 like)
- TMEM170B (transmembrane protein 170B)
- UBE2QL1 (ubiquitin conjugating enzyme E2 QL1)
- SMIM14 (small integral membrane protein 14)
- CHCHD8 (coiled-coil-helix-coiled-coil-helix domain containing 8)
- COPS7B (COP9 signalosome subunit 7B)
- KBTBD13 (kelch repeat and BTB domain containing 13)
- TMEM263 (transmembrane protein 263)
- PABPC5 (poly(A) binding protein cytoplasmic 5)
- ZNF274 (zinc finger protein 274)
- UBXN10 (UBX domain protein 10)
- HARS1 (histidyl-tRNA synthetase 1)
- ODF2 (outer dense fiber of sperm tails 2)
- TLN2 (talin 2)
- IRS1 (insulin receptor substrate 1)
- SON (SON DNA and RNA binding protein)

Predicted targets, score 90 to 100 (2):
LUC7L3, PRICKLE1

Transcript models since retired from RefSeq, score 80 or more (57):
- XM_005639444
- XM_005630377
- XM_014120213
- XM_014110919
- XM_014120209
- XM_005629703
- XM_014120208
- XM_014109456
- XM_014112355
- XM_005627425
- XM_014107695
- XM_014110299
- XM_546818
- XM_014120214
- XM_014120206
- XM_014109451
- XM_014118119
- XM_005629191
- XM_014109452
- XM_005638873
- XM_005630379
- XM_005629186
- XM_014120210
- XM_014120201
- XM_005629188
- XM_005629185
- XM_014120204
- XM_005630378
- XM_014120202
- XM_014109453
- XM_014109450
- XM_005628229
- XM_014113857
- XM_014120212
- XM_014109454
- XM_014120207
- XM_005629189
- XM_014119915
- XM_005629184
- XM_014116657
- XM_014120205
- XM_014119528
- XM_005617811
- XM_014120203
- XM_005616072
- XM_014120200
- XM_005627424
- XM_014106738
- XM_005629190
- XM_014109543
- XM_014118118
- XM_005629187
- XM_014120199
- XM_014106741
- XM_014109455
- XM_005617873
- XM_014120211
